Organism: Homo sapiens
Source: Enrichr library Rare Diseases GeneRIF Gene Lists
Set type: genes associated with a disease
Resource: https://www.ncbi.nlm.nih.gov/gene/about-generif

Genes (13):
- DAPK1 (death associated protein kinase 1)
- NDRG1 (N-myc downstream regulated 1)
- OLIG2 (oligodendrocyte transcription factor 2)
- MYCN (MYCN proto-oncogene, bHLH transcription factor)
- CD99 (CD99 molecule (Xg blood group))
- SOX6 (SRY-box transcription factor 6)
- FABP4 (fatty acid binding protein 4)
- RTN4 (reticulon 4)
- MAP2 (microtubule associated protein 2)
- IDH1 (isocitrate dehydrogenase (NADP(+)) 1)
- LMX1A (LIM homeobox transcription factor 1 alpha)
- PTBP1 (polypyrimidine tract binding protein 1)
- SPP1 (secreted phosphoprotein 1)

Gene list: Central neurocytoma
